age related macular degeneration 14
Danio rerio, Alliance of Genome Resources disease annotations

An age related macular degeneration associated with variation at or near the C2 and CFB genes on chromosome 6p21.

Identifier: DOID:0110026
Synonyms: ARMD14
Parent terms: is a age related macular degeneration
Evidence codes: IEA electronic annotation

Associated genes (3):
- cfbl (complement factor b, like): implicated via orthology, IEA based on CFB (Hsa)
- cfb (complement factor B): implicated via orthology, IEA based on CFB (Hsa)
- bfb (complement component bfb): implicated via orthology, IEA based on CFB (Hsa)
